Organism: Homo sapiens
Source: GenCC gene-disease validity submissions

Genes (1):
- SLC32A1 (solute carrier family 32 member 1): strong (autosomal dominant, PanelApp Australia) PMID:34038384 PMID:36073542; moderate (autosomal dominant, G2P) PMID:34038384 PMID:36073542

Disease: developmental and epileptic encephalopathy 114
Identifier: MONDO:0958331
